microRNA set: TIAL1
Species: Homo sapiens
Database: miEAA, miRTarBase mature

microRNAs (117):
hsa-miR-4284, hsa-miR-4305, hsa-miR-3652, hsa-miR-485-5p, hsa-miR-1273h-5p, hsa-miR-6842-3p, hsa-miR-4498, hsa-miR-4430, hsa-miR-3689a-3p, hsa-miR-593-3p, hsa-miR-3192-5p, hsa-miR-940, hsa-miR-6883-5p, hsa-miR-4716-5p, hsa-miR-3065-3p, hsa-miR-6895-3p, hsa-miR-4492, hsa-miR-6722-5p, hsa-miR-6855-5p, hsa-miR-4699-3p, hsa-miR-3620-5p, hsa-miR-224-5p, hsa-miR-665, hsa-miR-149-3p, hsa-miR-4505,
hsa-miR-204-3p, hsa-miR-5787, hsa-miR-5698, hsa-miR-150-5p, hsa-miR-653-3p, hsa-miR-197-3p, hsa-miR-6506-5p, hsa-miR-30e-3p, hsa-miR-6890-5p, hsa-miR-6499-3p, hsa-miR-30c-2-3p, hsa-miR-181a-5p, hsa-miR-6812-3p, hsa-miR-6736-3p, hsa-miR-378g, hsa-miR-548c-3p, hsa-miR-181c-5p, hsa-miR-504-3p, hsa-miR-3689c, hsa-miR-1250-3p, hsa-miR-6829-5p, hsa-miR-27a-3p, hsa-miR-4728-5p, hsa-miR-3189-3p, hsa-miR-5001-5p,
hsa-miR-4768-3p, hsa-miR-365b-5p, hsa-miR-143-5p, hsa-miR-193b-5p, hsa-miR-6778-3p, hsa-miR-30a-3p, hsa-miR-4421, hsa-miR-339-5p, hsa-miR-6799-5p, hsa-miR-30a-5p, hsa-miR-8052, hsa-miR-4646-5p, hsa-miR-3689b-3p, hsa-miR-512-5p, hsa-miR-4656, hsa-miR-6788-5p, hsa-miR-619-5p, hsa-miR-3691-3p, hsa-miR-3170, hsa-miR-4433a-3p, hsa-miR-6779-5p, hsa-miR-4453, hsa-miR-6813-3p, hsa-miR-5699-3p, hsa-miR-1827,
hsa-miR-4314, hsa-miR-6884-5p, hsa-miR-4538, hsa-miR-30c-1-3p, hsa-miR-4695-5p, hsa-miR-7160-5p, hsa-miR-30b-3p, hsa-miR-6785-5p, hsa-miR-7106-5p, hsa-miR-6893-5p, hsa-miR-3664-3p, hsa-miR-5693, hsa-miR-6808-5p, hsa-miR-3929, hsa-miR-4684-5p, hsa-miR-762, hsa-miR-1298-3p, hsa-miR-4781-3p, hsa-miR-6818-3p, hsa-miR-4478, hsa-miR-30d-3p, hsa-miR-4675, hsa-miR-510-5p, hsa-miR-1587, hsa-miR-3135b,
hsa-miR-28-3p, hsa-miR-4722-5p, hsa-miR-4741, hsa-miR-6814-5p, hsa-miR-4282, hsa-miR-4649-3p, hsa-miR-24-3p, hsa-miR-3199, hsa-miR-658, hsa-miR-6780a-5p, hsa-miR-122-5p, hsa-miR-647, hsa-miR-6840-3p, hsa-miR-7977, hsa-miR-365a-5p, hsa-miR-887-5p, hsa-miR-25-5p
